# Chondrocalcinosis

Organism: Homo sapiens
Source: Human Phenotype Ontology gene annotations

Radiographic evidence of articular calcification that represent calcium pyrophosphate depositions in soft tissue surrounding joints and at the insertions of tendons near joints (Entheses/Sharpey fibers) .

Genes with this phenotype in their diseases (22):
- AP2S1 (adaptor related protein complex 2 subunit sigma 1): familial hypocalciuric hypercalcemia 3 (OMIM:600740)
- ATP7B (ATPase copper transporting beta): Wilson disease (OMIM:277900)
- PDGFRB (platelet derived growth factor receptor beta): Infantile myofibromatosis (ORPHA:2591, frequent)
- KCNJ1 (potassium inwardly rectifying channel subfamily J member 1): Bartter disease type 2 (OMIM:241200)
- ALPL (alkaline phosphatase, biomineralization associated): adult hypophosphatasia (OMIM:146300)
- NOTCH3 (notch receptor 3): Infantile myofibromatosis (ORPHA:2591, frequent)
- SLC12A3 (solute carrier family 12 member 3): Gitelman syndrome (OMIM:263800); Gitelman syndrome (ORPHA:358, very rare)
- TNFRSF1A (TNF receptor superfamily member 1A): Intermittent hydrarthrosis (ORPHA:329967, very rare)
- LMNA (lamin A/C): Atypical Werner syndrome (ORPHA:79474, very frequent)
- GNA11 (G protein subunit alpha 11): familial hypocalciuric hypercalcemia 2 (OMIM:145981)
- GCM2 (GCM transcription factor 2): Familial isolated hyperparathyroidism (ORPHA:99879, very frequent)
- ANKH (ANKH inorganic pyrophosphate transport regulator): Familial calcium pyrophosphate deposition (ORPHA:1416, occasional)
- TNFRSF11B (TNF receptor superfamily member 11b): Familial calcium pyrophosphate deposition (ORPHA:1416, occasional)
- SLC12A1 (solute carrier family 12 member 1): Bartter disease type 1 (OMIM:601678)
- HYAL1 (hyaluronidase 1): mucopolysaccharidosis type 9 (OMIM:601492, 1/1)
- CDC73 (cell division cycle 73): Parathyroid carcinoma (ORPHA:143, occasional); Hyperparathyroidism-jaw tumor syndrome (ORPHA:99880, occasional); Familial isolated hyperparathyroidism (ORPHA:99879, very frequent)
- ATP7A (ATPase copper transporting alpha): Menkes disease (ORPHA:565, occasional)
- WRN (WRN RecQ like helicase): Werner syndrome (ORPHA:902, frequent)
- MEFV (MEFV innate immunity regulator, pyrin): Intermittent hydrarthrosis (ORPHA:329967, very rare)
- MEN1 (menin 1): Familial isolated hyperparathyroidism (ORPHA:99879, very frequent)
- CLCNKB (chloride voltage-gated channel Kb): Gitelman syndrome (ORPHA:358, very rare)
- FXYD2 (FXYD domain containing ion transport regulator 2): renal hypomagnesemia 2 (OMIM:154020)

Identifier: HP:0000934
Synonyms: Calcium deposits in joints
Parent terms: is a Abnormal joint morphology; is a Ectopic calcification; is a Abnormal Sharpey fiber morphology
Child terms with annotated genes: Polyarticular chondrocalcinosis (1)
